# arterial tortuosity syndrome

Organism: Rattus norvegicus
Source: Alliance of Genome Resources disease annotations
Evidence codes: IEA electronic annotation

A connective tissue disease that is characterized by elongation and generalized tortuosity of the major arteries including the aorta.

Associated genes (3):
- Slc2a10 (solute carrier family 2 member 10): implicated via orthology, IEA based on SLC2A10 (Hsa), Slc2a10 (Mmu)
- Mus81 (MUS81 structure-specific endonuclease subunit): implicated via orthology, IEA based on Mus81 (Mmu)
- Efemp2 (EGF-like fibulin extracellular matrix protein 2): implicated via orthology, IEA based on EFEMP2 (Hsa)

Identifier: DOID:0050645
Synonyms: arterial tortuosity; ATS; SLC2A10-RELATED CONDITION
Parent terms: is a syndrome; is a connective tissue disease; is a Vascular Malformations; is a Joint Instability; is a Genetic Skin Diseases
